microRNA set: GGGAAGG
Species: Gallus gallus
Database: miEAA, miRBase Seed family mature

microRNAs (1):
gga-miR-6667-5p
